# oncostatin-M receptor activity

Organism: Sus scrofa
Source: Gene Ontology annotations
Aspect: molecular function
Evidence codes: IBA biological aspect of ancestor; IEA electronic annotation

Combining with oncostatin-M and transmitting the signal from one side of the membrane to the other to initiate a change in cell activity.

Genes annotated directly (3):
- IL6ST (interleukin 6 cytokine family signal transducer): contributes to, IEA | enables, IEA
- LIFR (LIF receptor subunit alpha): contributes to, IBA; IEA
- OSMR (oncostatin M receptor): contributes to, IBA; IEA

Identifier: GO:0004924
Parent terms: is a cytokine receptor activity
